congenital muscular dystrophy-dystroglycanopathy type A1
Xenopus tropicalis, Alliance of Genome Resources disease annotations

A congenital muscular dystrophy-dystroglycanopathy type A that has material basis in homozygous or compound heterozygous mutation in POMT1 on 9q34.13.

Identifier: DOID:0111237
Synonyms: cerebroocular dysplasia-muscular dystrophy syndrome; COD-MD syndrome; congenital muscular dystrophy dystroglycanopathy with brain and eye anomalies, type A1; HARD syndrome; hydrocephalus, agyria, and retinal dysplasia; MDDGA1
Parent terms: is a congenital muscular dystrophy-dystroglycanopathy type A
Evidence codes: IEA electronic annotation

Associated genes (1):
- pomt1 (protein-O-mannosyltransferase 1): implicated via orthology, IEA based on POMT1 (Hsa), rt (Dme)
